capacity
Homo sapiens, Harmonizome dataset GeneRIF Biological Term Annotations

Set type: biological term
Association: gene-biological term associations from literature-supported statements describing functions of genes
Measurement: association by literature curation

Genes (798):
ABCA1, ABCB1, ABCB4, ABCC11, ABCC2, ABCG1, ABCG2, ACE, ACKR3, ACP1, ACP5, ACTB, ACTN3, ADAM9, ADAMTS1, ADAMTS5, ADAR, ADH1C, ADIPOQ, ADORA2A, ADORA2B, ADORA3, ADRB2, AGR2, AGTR1,
AKT1, ALB, ALDH1A1, ALDH3A1, ALK, ALOX12, ALPL, AMBP, ANGPT1, ANGPT2, ANO5, ANPEP, ANXA2, ANXA5, APEX1, APOA1, APOA5, APOB, APOC2, APOC3, APOE, APOM, APP, AQP2, AR,
ARF4, ARG1, ARHGEF26, ARHGEF7, ARID1A, AS3MT, ASAH1, ASCL1, ASNS, ATM, ATP7B, ATP8B1, ATXN3, AVP, AVPR2, B2M, B3GAT1, BAX, BBC3, BCL2, BCL2A1, BCL2L10, BDKRB1, BDKRB2, BDNF,
BECN1, BIRC5, BMAL1, BMI1, BMP6, BMPR2, BPIFA1, BRAP, BRCA2, BSG, BST2, BTLA, BUB1B, C1D, C3, C5, C6orf89, CA6, CA9, CADM1, CALD1, CALHM1, CALR, CAMK1, CAMP,
CANX, CAPN2, CASP3, CASP8, CASQ2, CAV1, CBFB, CCAR2, CCL18, CCL2, CCL20, CCL22, CCL3, CCL4, CCL5, CCN2, CCND1, CCND2, CCND3, CCR6, CD14, CD151, CD163, CD1D, CD1E,
CD200, CD209, CD274, CD276, CD28, CD34, CD36, CD38, CD4, CD40, CD40LG, CD44, CD46, CD5, CD55, CD69, CD70, CD9, CDC25B, CDC6, CDCP1, CDH1, CDH2, CDK2, CDK7,
CDKN1B, CDKN1C, CDKN2A, CEBPA, CEBPB, CETP, CFH, CFL1, CFTR, CHRFAM7A, CHRM3, CHRNA4, CLEC4M, CLOCK, CLU, CNR1, CNTF, COMT, CREB1, CREB3, CREB3L1, CREB3L2, CRK, CRY1, CRY2,
CSE1L, CSF3, CSF3R, CSNK2A1, CSNK2A2, CSNK2B, CTLA4, CTNNB1, CTPS1, CTSL, CTTN, CUL5, CUX1, CXADR, CXCL12, CXCL13, CXCL8, CXCR3, CXCR4, CYP11B2, CYP26B1, CYP2B6, CYP2C19, CYP2C9, CYP2D6,
CYP3A4, CYP3A5, DAG1, DES, DKK1, DKK3, DLG1, DLK1, DLL1, DLL4, DNMT1, DNMT3A, DPYSL2, DRD1, DRD2, DRD4, DTX1, DTX2, DTX3, DTX3L, DUSP6, DYNLT1, E2F4, E4F1, EDEM1,
EDN1, EGF, EGFR, EGR1, EHD2, EIF4G1, ELAC2, ENO1, ENOX1, ENTPD1, EPCAM, EPHA2, EPHA4, EPHB4, EPO, EPOR, EPS8, ERBB2, ERCC1, ERCC2, ERCC4, ERG, ERN1, ESR1, ESRRA,
ETV4, EXT1, EXT2, EXT3, F10, F12, F2, F2RL1, F3, F8, FANCD2, FARS2, FAS, FASLG, FBLN5, FCGR1A, FCGR3B, FFAR1, FGF2, FGF23, FGF4, FGF7, FGF9, FGFR4, FHL2,
FKBPL, FLT1, FLT3LG, FLT4, FMO3, FMR1, FN1, FOLH1, FOS, FOXD4, FOXM1, FOXP3, FTL, FURIN, FUT1, FZD7, GALNT2, GATA2, GATA3, GCG, GCK, GDF5, GDF9, GDNF, GEMIN2,
GFER, GFOD3P, GHR, GHRL, GIT2, GJA1, GNA11, GNA12, GNB3, GNL3, GNRHR, GPHN, GPR119, GPX1, GPX3, GPX4, GRAP2, GRP, GSK3B, GSN, GSR, GSTM1, GSTP1, GSTT1, H2BC26,
HAVCR2, HBM, HCST, HDAC6, HDAC8, HDLC3, HFE, HIF1A, HIP1, HIP1R, HLA-B, HMGB1, HMOX1, HNF4A, HOXA9, HP, HPGD, HRH4, HSD11B2, HSPB1, HTRA1, HTT, IAPP, IBSP, ICAM1,
ICOS, ID3, IDO2, IFNA1, IFNB1, IFNG, IFNGR1, IGF1, IGF2BP1, IGF2R, IGFBP2, IKBKE, IL10, IL10RA, IL12RB2, IL15, IL17A, IL18, IL1A, IL1RAP, IL2, IL23R, IL24, IL27, IL2RA,
IL3, IL33, IL4, IL6, IL6R, IL7, INHBA, INPP4B, INS, IRF3, IRF7, ISL1, ITGA2B, ITGA3, ITGA4, ITGA5, ITGA9, ITGAM, ITGAV, ITGB1, ITGB2, ITGB3, JAG1, KAT2B, KCNMA1,
KDM4B, KDM4C, KDM5B, KDR, KIF1A, KIR3DL1, KIR3DS1, KIT, KL, KLF6, KLK1, KLRG1, KMT2A, KRAS, LAG3, LAIR2, LAMC2, LCN2, LCP2, LEP, LEPR, LGALS3, LILRB2, LILRB4, LMNA,
LNPEP, LPAR1, LPL, LPP, LRP1, LRPPRC, LRRC32, LRRK2, LYRM1, MAOA, MAOB, MAP1LC3B, MAP2K6, MAP3K1, MAPK1, MAPK14, MAPK3, MAPK8, MAPK9, MAPKAP1, MARCO, MAS1, MBD4, MBL2, MCL1,
MCM7, MDM2, MECOM, MEIS1, MELTF, MET, MIF, MIR100, MIR126, MIR130A, MIR155, MIR155HG, MIR203A, MIR21, MIR337, MIR650, MIR675, MIR92A1, MIRLET7E, MIRLET7F1, MLANA, MLH1, MMP1, MMP11, MMP12,
MMP14, MMP2, MMP3, MMP8, MMP9, MPO, MRTO4, MSH2, MSLN, MSRB1, MSTN, MSX1, MT-TL1, MTAP, MTHFR, MTOR, MUC1, MUC5AC, MX1, MYBPC3, MYC, MYCN, MYD88, MYH7, MYOD1,
NABP2, NAMPT, NANOG, NAT1, NAT2, NBN, NCAM1, NDUFS4, NEIL2, NES, NEWENTRY, NFATC1, NFATC2, NFE2L2, NFKB1, NHERF1, NHERF2, NNMT, NNT, NOD1, NOD2, NOS1, NOS2, NOS3, NOSIP,
NOTCH4, NPM1, NPPB, NQO1, NR1H4, NR1I2, NRF1, NTF3, NUCB2, OGDH, OGG1, OPRD1, OPRM1, OSBPL8, OXTR, P2RX7, PACSIN1, PAEP, PARK7, PARP1, PAWR, PAX7, PCDH11X, PCGF2, PCNA,
PDCD1, PDCD4, PDCD6IP, PDGFA, PDGFB, PDSS2, PDZK1, PECAM1, PEPD, PER2, PF4, PGR, PHKA1, PI3, PIK3CA, PIK3CB, PIK3CD, PIK3R1, PIMREG, PINK1, PLA2G2A, PLAG1, PLAT, PLAU, PLAUR,
PLCZ1, PLTP, PNKP, POLL, POLR1H, PON1, PON3, POU5F1, PPARA, PPARG, PPARGC1A, PPM1D, PRDX4, PRF1, PRKAB1, PRKCB, PRKCD, PRKDC, PRKG1, PRL, PRLR, PROC, PROCR, PROM1, PRPF19,
PSMB9, PTAFR, PTEN, PTGES, PTGS2, PTH1R, PTK2, PTK2B, PTP4A3, PTPN22, PTPN6, PTPRA, PTX3, PXN, RAB31, RAB3B, RAD51, RBBP8, RECQL4, RELA, RETN, RETREG1, RGN, RHOC, RHOG,
RNASE2, RPS19, RPS24, RPS27L, RPS3, RPS6KB1, RUNX1, RUNX1T1, S100A11, S100A12, S100A8, S100A9, SAG, SCARB1, SCD, SCN10A, SCNN1A, SDC4, SDCBP, SELE, SELP, SELPLG, SENP1, SERPINA1, SERPINE1,
SFN, SFRP1, SFTPA1, SFTPD, SHC1, SHH, SIRT1, SIRT4, SKP2, SLC12A2, SLC15A1, SLC16A2, SLC22A2, SLC27A3, SLC2A1, SLC2A3, SLC2A4, SLC30A3, SLC47A1, SLC5A2, SLC6A3, SLC6A4, SLC7A1, SLPI, SMAD3,
SMAD4, SNAI1, SNAPC1, SNAPC4, SNCA, SOCS3, SOD1, SOD2, SOD3, SORL1, SOX2, SOX4, SOX5, SOX9, SPARC, SPP1, SPRED3, SPRY1, SQSTM1, SREBF1, SRSF1, STAT3, STIM1, SULT2A1, SYK,
SYTL4, TAL1, TARDBP, TBC1D1, TBX21, TCL1A, TEK, TERT, TF, TFAM, TFF1, TFRC, TGFB1, TGFBR1, TGM2, TH, THBD, THBS1, THY1, TIAM1, TIMP1, TIMP2, TIMP3, TLK1, TLN1,
TLN2, TLR1, TLR2, TLR4, TLR5, TLR7, TLR9, TMPRSS11A, TMPRSS6, TNF, TNFRSF11A, TNFRSF12A, TNFRSF1B, TNFSF10, TNFSF11, TNFSF12, TNFSF13B, TNFSF18, TNFSF9, TNNT2, TNS1, TOP2B, TP53, TP63, TP73,
TPH1, TRAF2, TRAF3, TRAF6, TRAT1, TRIM72, TRPM8, TST, TTR, TXN, TXNIP, TXNL1, TYROBP, U2AF1, U2AF2, UCP1, UGT1A1, UGT2B7, UHMK1, UHRF1, ULK1, UMOD, VCAM1, VDAC1, VDR,
VEGFA, VEGFD, VHL, VIM, VKORC1, VTN, VWF, WAS, WIPI1, WNT11, WWTR1, XRCC1, XRCC2, XRCC3, YAP1, YY1, YY1AP1, ZAP70, ZBTB16, ZBTB32, ZC3H7B, ZEB1, ZNF496
